Radial club hand
Homo sapiens, Enrichr library DisGeNET

Set type: genes associated with a disease
Resource: https://www.disgenet.org

Genes (58):
- WNT7A (Wnt family member 7A)
- BRIP1 (BRCA1 interacting DNA helicase 1)
- SALL1 (spalt like transcription factor 1)
- UBE2T (ubiquitin conjugating enzyme E2 T)
- RBM8A (RNA binding motif protein 8A)
- FANCF (FA complementation group F)
- RPS7 (ribosomal protein S7)
- FANCM (FA complementation group M)
- FANCG (FA complementation group G)
- SHOX (SHOX homeobox)
- FANCI (FA complementation group I)
- BRCA2 (BRCA2 DNA repair associated)
- RPS17 (ribosomal protein S17)
- TBX3 (T-box transcription factor 3)
- RECQL4 (RecQ like helicase 4)
- FGFR2 (fibroblast growth factor receptor 2)
- SLX4 (SLX4 structure-specific endonuclease subunit)
- FGF10 (fibroblast growth factor 10)
- FANCL (FA complementation group L)
- DACT1 (dishevelled binding antagonist of beta catenin 1)
- KCNH1 (potassium voltage-gated channel subfamily H member 1)
- SALL4 (spalt like transcription factor 4)
- SMC1A (structural maintenance of chromosomes 1A)
- FANCE (FA complementation group E)
- FANCB (FA complementation group B)
- CREBBP (CREB binding lysine acetyltransferase)
- SMC3 (structural maintenance of chromosomes 3)
- RPL11 (ribosomal protein L11)
- FIG4 (FIG4 phosphoinositide 5-phosphatase)
- FANCC (FA complementation group C)
- ZIC3 (Zic family zinc finger 3)
- PUF60 (poly(U) binding splicing factor 60)
- HOXA13 (homeobox A13)
- SAMD9 (sterile alpha motif domain containing 9)
- RPS19 (ribosomal protein S19)
- RPL35A (ribosomal protein L35a)
- RPS24 (ribosomal protein S24)
- RPS10 (ribosomal protein S10)
- FANCA (FA complementation group A)
- ERCC4 (ERCC excision repair 4, endonuclease catalytic subunit)
- SF3B4 (splicing factor 3b subunit 4)
- FGFR3 (fibroblast growth factor receptor 3)
- TBX5 (T-box transcription factor 5)
- PITX1 (paired like homeodomain 1)
- FANCD2 (FA complementation group D2)
- RPS29 (ribosomal protein S29)
- RAD21 (RAD21 cohesin complex component)
- NIPBL (NIPBL cohesin loading factor)
- HDAC8 (histone deacetylase 8)
- ESCO2 (establishment of sister chromatid cohesion N-acetyltransferase 2)
- RPL5 (ribosomal protein L5)
- RAD51C (RAD51 paralog C)
- RPL26 (ribosomal protein L26)
- PTEN (phosphatase and tensin homolog)
- RPL15 (ribosomal protein L15)
- RPS26 (ribosomal protein S26)
- LMBR1 (limb development membrane protein 1)
- PALB2 (partner and localizer of BRCA2)
